Organism: Bos taurus
Source: Gene Ontology annotations
Aspect: biological process
Evidence codes: IBA biological aspect of ancestor; IEA electronic annotation; ISS sequence or structural similarity

Genes annotated directly (6):
- CIITA (class II major histocompatibility complex transactivator): involved in, IBA
- IL4 (interleukin 4): involved in, ISS
- JAK2 (Janus kinase 2): involved in, IEA
- RFX5 (regulatory factor X5): involved in, IEA
- SIRT1 (sirtuin 1): involved in, IEA
- XBP1 (X-box binding protein 1): involved in, ISS

GO term: positive regulation of MHC class II biosynthetic process
Any process that activates or increases the frequency, rate or extent of the chemical reactions and pathways resulting in the formation of MHC class II.
Identifier: GO:0045348
Synonyms: positive regulation of major histocompatibility complex class II biosynthesis; positive regulation of major histocompatibility complex class II biosynthetic process; positive regulation of MHC class II anabolism; positive regulation of MHC class II biosynthesis; positive regulation of MHC class II formation; positive regulation of MHC class II synthesis
Parent terms: is a positive regulation of macromolecule biosynthetic process; is a regulation of MHC class II biosynthetic process
Regulates: positively regulates MHC class II biosynthetic process
